Organism: Homo sapiens
Source: singleCellBase
Tissue: Liver

Markers, PMID 33248023 (4):
- CCR6 (C-C motif chemokine receptor 6)
- IL23R (interleukin 23 receptor)
- RORA (RAR related orphan receptor A)
- RORC (RAR related orphan receptor C)

Cell type: Ex-cth17, Liver
Papers: Liver Immune Profiling Reveals Pathogenesis and Therapeutics for Biliary Atresia
